Disease: overhydrated hereditary stomatocytosis
Species: Homo sapiens
Database: Rat Genome Database disease ontology annotations
Description: A macrocytic anemia characterized by macrocytic hemolytic anemia and monovalent cation leak from red blood cells that has material basis in heterozygous mutation in the RHAG gene on chromosome 6p12.3.
Identifier: DOID:0111562
Synonyms: OHS; OHST; potassium-sodium disorder of erythrocyte; Stomatocytosis I
Parent terms: is a autosomal dominant disease; is a macrocytic anemia; is a congenital hemolytic anemia; is a inherited metabolic disorder; is a Acid-Base Imbalance
Evidence codes: EXP inferred from experiment; IAGP association of genotype and phenotype

Genes annotated directly (1):
- RHAG (Rh associated glycoprotein): EXP from CTD; IAGP from ClinVar; IAGP from OMIM; 3 more
